# liminal alar domain of m2

Organism: Mus musculus (genes given as human orthologs)
Source: Harmonizome dataset Allen Brain Atlas Adult Mouse Brain Tissue Gene Expression Profiles
Set type: tissue
Association: gene-tissue associations by differential expression of gene across tissues
Measurement: gene expression by in situ hybridization

High expression (231):
CXCL2, PCNP, EXD1, ABHD15, INVS, SLC16A3, PHAF1, SLX4IP, C1orf185, C15orf40, MMP27, ZNF182, TEX36, FAAP24, NT5C2, ZNF711, PARP10, RCE1, CD300C, GIMAP6, NR2E3, RHOH, DUS2, CD36, NEK3,
SPATA46, PARP14, BNC2, PRKAG3, ITIH4, STK33, IL24, WRN, EFCAB9, ANGPTL4, HK3, PFN4, COMMD1, NBR1, NID1, MMP10, MBD5, RPS27L, SLC6A4, PIGN, RPE65, OR13D1, CFAP119, NINJ2, BMP2,
CATSPERG, DCAF6, BFSP1, SYCP1, TPRG1L, MYO1F, PCID2, FAM89A, CUBN, LY6G6D, IL2RA, FOXD1, SNX4, MAPT, GPR15, ITM2A, CXCR5, WNT3A, PDCD2L, CHAT, HP, PLCH1, TMEM240, PAX5, CGAS,
CD83, ZNF580, POP7, MICB, CFI, USP18, AQP8, SHBG, GPC5, OTUD6A, MGAT4C, NEMP2, ADAMTS7, PLCXD3, APOC4, PCDHB16, LIPM, TTC21B, MFNG, GATA6, AWAT2, CTSE, PROS1, SLC6A12, ART1,
TIRAP, LRRC43, TMEM154, RAB3GAP1, GCH1, MRO, SLC6A20, COL1A1, ADGRF3, LIMS2, IFI16, KCNMB2, SCGB3A2, SYNJ1, PLD4, PDE3B, GDF2, C1orf52, SPIN4, LYG1, PCCA, LRRC69, VSTM4, DOCK5, NPFF,
C5orf46, KLRD1, DNAH8, ZFP36, XPO6, MEGF6, RLIG1, LCP2, UNC45B, ARSI, CYTH4, ACKR5, NRL, SLC16A9, DRAP1, BCAS1, PPA2, CLPSL2, DDC, COXFA4L3, CLDN7, EFEMP1, PAFAH1B3, LRMDA, SERPINB7,
SPMIP5, FAM180A, RTL4, CDC7, RIPOR3, SLC26A11, MPL, BLOC1S4, SPG7, CCDC121, VPS51, CYSRT1, ICMT, GATAD2A, KCNK6, PTH2R, CFL2, SLC38A11, MED1, COL4A2, ZNF329, BMP5, HSF5, NID2, DPY19L4,
NPHS2, ZNF174, UPP1, HYCC2, GGCT, NINL, MYL9, GTPBP4, MYBPH, RPP40, PJVK, PATJ, SLC30A1, WDSUB1, ZNF35, CLEC11A, UGDH, GRPEL2, VSIG10L, SEMA3D, AZI2, RNASE12, RHAG, RASIP1, VPS33B,
TLL1, RXRB, HPSE, CD3D, CMTM2, IGHMBP2, STMND1, UPK1A, OR1M1, CNOT6, DIAPH3, AP1M2, MAD2L1BP, NXT2, GATA4, KIF4A, STOML3, TSPYL4, ITIH2, NUDT17, GRXCR1, CFAP74, CKMT2, SPX, MAST2,
ZC3H7B, PCDHAC1, SEMA3F, SH2D1A, RND1, CENPU

Low expression (310):
DYDC1, GCNT1, STRC, HOXB3, LILRB3, P2RY6, NR2C2AP, BLVRB, KLHL15, IL6, MATN2, PHF21B, OR1S1, PGGT1B, CXCR1, INS, TMEM247, MRGPRX3, TRPM5, FAM162B, ARHGAP10, PCIF1, UCP2, NUF2, AQP1,
ACMSD, CDKN2AIP, CFTR, OR9Q1, C1orf74, LOC100129924, INHBE, HDAC9, CDC20, TBX6, HOXD13, TAS2R41, LRRD1, CCDC38, NOTUM, NEURL1B, RABGAP1L, DNAAF19, PRKAB1, WNT3, CHMP2B, ALKBH1, SLFNL1, COMMD2, BSX,
DNAJC16, OTULINL, MCTS1, SHPK, THEMIS, FOXS1, PCDH9, QRFP, E2F7, FYB2, OSM, HBP1, LENEP, ZP3, CLN6, ADAMTS18, SEPTIN1, CCR4, IL36A, KIF26A, FREM1, CFAP300, CCDC122, CASS4, PLSCR4,
FCGBP, STK3, ACER1, GALNT7, NMT2, LOC100130301, GPR61, PSMD8, DNAJC3, GPR62, UBA7, SLC7A7, PLA2G2F, ZKSCAN5, LIPN, ZSCAN10, MIER2, MGAT4A, TINAG, CLCA4, KCTD6, DZIP1L, IFNK, AIF1, UTP25,
CXorf65, OR4K1, NUDT7, L3HYPDH, USP16, STAG2, TSSK4, MNX1, AKNAD1, COLEC10, EYA4, SPMIP8, ALPK2, MIA2, MFRP, AIF1L, OR2C1, BPIFA2, ZBTB35, CYP2U1, CSNK1G3, THNSL2, USP43, ATF1, DAZ2,
GPR152, FAM229B, PKP1, INMT, APOB, RBMX2, ASIC5, ERI1, ZNF208, PYROXD2, HIVEP3, PGLYRP3, ZNF274, C14orf180, MSH4, PCDH8, WDR76, C9orf85, ACOT9, WNT7B, RDH5, RALA, CTBS, TEX261, ACOT1,
C20orf173, FAM117A, SMIM7, CDC14A, SLC10A1, PTGER4, LY6G5B, BMP1, NUDT22, ADAMTS6, HOXB8, OR56A4, ARV1, ADGRF5, TAF12, DPY19L2, FOXK1, FDXR, CCDC178, KCNMB4, DDX3Y, FOXG1, PPFIA2, ELOVL7, SYK,
PKHD1, UNC119B, ZNF446, GCFC2, MTO1, APEX2, EIF2AK1, LAD1, C19orf67, CEBPE, MYL12B, DMRTA1, EPS8L1, ARMCX5, ASTE1, MAGEB1, VN1R4, ACVR1C, UMOD, MREG, CPLANE2, CMPK1, PRSS38, LRP2, ATP23,
TYW5, ACBD7, HARS2, IRF1, SLC22A16, C1orf53, ADGRF2P, TECTA, HES1, ABHD12B, NAB2, C4orf51, RPL7L1, CCL3L3, MCM4, ABHD17C, TENT4B, AP1AR, IFT140, BIRC5, YTHDC1, SLC24A5, GALNT4, KCNG2, VPS13C,
HOMER3, GRIK4, ADORA1, COL6A6, IL6R, HMCN1, DHDH, ARL15, DMBT1, SPATA25, ART4, CLEC10A, TGFBR2, APOM, ZNF260, PGBDF, NANS, PREX1, SULT1C2, TRIP13, STPG3, SLC31A1, DYNLT2B, P2RY1, RAC2,
PCDHB5, MSH5, NUDT13, ASB2, DLGAP3, ZBTB22, TMEM168, RNF223, TMTC1, GPSM3, NFAM1, CCDC185, TYRP1, LRIT1, EAF2, BRME1, PKN2, SPN, ACAP2, RGS20, PFAS, CFAP251, ELL2, SERPINB2, ADGRG4,
DDAH2, ADAMTS1, PHF8, PRLHR, ICAM1, FGF17, NT5DC2, SEC31B, MOV10L1, WFDC5, PON3, GTF3A, TMPRSS11A, ADGRF1, ZFX, ASB12, PPIG, BPIFB1, KLHL40, ETFDH, PI4K2B, STAT4, TCTN2, AADACL4, DNASE1,
ZC3H8, CALHM4, LIMD1, NHLRC3, DERL2, OTOA, NFE2L2, CHRNB1, MALSU1, ZNF729
